GO term: behavioral response to ethanol
Species: Canis lupus familiaris
Database: Gene Ontology annotations
Description: Any process that results in a change in the behavior of an organism as a result of an ethanol stimulus.
Identifier: GO:0048149
Synonyms: behavioural response to ethanol
Parent terms: is a adult behavior; part of response to ethanol
Aspect: biological process
Evidence codes: IBA biological aspect of ancestor; IEA electronic annotation

Genes annotated directly (3):
- CRHBP (corticotropin releasing hormone binding protein): involved in, IEA
- DBH (dopamine beta-hydroxylase): involved in, IBA
- OPRM1 (opioid receptor mu 1): involved in, IEA
